collagen-containing extracellular matrix (GO:0062023) (part 2 of 2)
Homo sapiens, miEAA, GO Annotations indirect mature

microRNAs, continued:
hsa-miR-514b-5p, hsa-miR-147b-3p, hsa-miR-3165, hsa-miR-496, hsa-miR-4673, hsa-miR-6130, hsa-miR-6792-3p, hsa-miR-591, hsa-miR-6826-3p, hsa-miR-942-5p, hsa-miR-3652, hsa-miR-520h, hsa-miR-1233-3p, hsa-miR-1915-3p, hsa-miR-6770-5p, hsa-miR-3179, hsa-miR-513c-5p, hsa-miR-6516-5p, hsa-miR-1293, hsa-miR-484, hsa-miR-6499-3p, hsa-miR-4690-5p, hsa-miR-6847-3p, hsa-miR-627-3p, hsa-miR-7-2-3p,
hsa-miR-548az-5p, hsa-miR-7154-3p, hsa-miR-6823-5p, hsa-miR-8065, hsa-miR-520d-5p, hsa-miR-1266-3p, hsa-miR-4534, hsa-miR-509-3p, hsa-miR-4469, hsa-miR-548e-5p, hsa-miR-3198, hsa-miR-8084, hsa-miR-2114-5p, hsa-miR-140-5p, hsa-let-7b-3p, hsa-miR-4505, hsa-miR-466, hsa-miR-590-3p, hsa-miR-4685-5p, hsa-miR-513a-5p, hsa-miR-3121-5p, hsa-miR-6780b-5p, hsa-miR-526b-5p, hsa-miR-153-5p, hsa-miR-182-5p,
hsa-let-7i-5p, hsa-miR-3171, hsa-miR-6515-3p, hsa-miR-501-3p, hsa-miR-502-3p, hsa-miR-548aj-5p, hsa-miR-4450, hsa-miR-4455, hsa-miR-486-5p, hsa-miR-8064, hsa-miR-6133, hsa-miR-558, hsa-miR-324-3p, hsa-miR-6824-3p, hsa-miR-3683, hsa-miR-1255b-5p, hsa-miR-6828-5p, hsa-miR-1238-3p, hsa-miR-340-5p, hsa-miR-6756-3p, hsa-miR-6890-5p, hsa-miR-4715-3p, hsa-miR-8063, hsa-miR-4705, hsa-miR-301a-3p,
hsa-miR-1281, hsa-miR-6782-3p, hsa-miR-4721, hsa-miR-5193, hsa-miR-4667-5p, hsa-miR-548d-3p, hsa-miR-933, hsa-miR-5580-5p, hsa-miR-193b-5p, hsa-miR-195-5p, hsa-miR-1296-3p, hsa-miR-3145-3p, hsa-miR-4476, hsa-miR-7977, hsa-miR-6740-5p, hsa-miR-7108-5p, hsa-miR-6780b-3p, hsa-miR-4530, hsa-miR-3664-5p, hsa-miR-4283, hsa-miR-4509, hsa-miR-588, hsa-miR-6817-5p, hsa-miR-3611, hsa-miR-373-3p,
hsa-miR-3124-3p, hsa-miR-2053, hsa-miR-142-5p, hsa-miR-6127, hsa-miR-5006-3p, hsa-miR-548ba, hsa-miR-1264, hsa-miR-6736-3p, hsa-miR-6783-5p, hsa-miR-3188, hsa-miR-6887-3p, hsa-miR-4274, hsa-miR-4725-3p, hsa-miR-6510-3p, hsa-miR-3125, hsa-miR-6727-3p, hsa-miR-6794-3p, hsa-miR-5586-3p, hsa-miR-515-5p, hsa-miR-7974, hsa-miR-96-3p, hsa-miR-4492, hsa-miR-1206, hsa-miR-4700-5p, hsa-miR-3064-5p,
hsa-miR-520b-3p, hsa-miR-548az-3p, hsa-miR-3924, hsa-miR-3149, hsa-miR-8052, hsa-miR-4681, hsa-miR-4755-3p, hsa-miR-4514, hsa-miR-548g-5p, hsa-miR-196b-5p, hsa-miR-6768-3p, hsa-miR-541-3p, hsa-miR-7158-3p, hsa-miR-3937, hsa-miR-3945, hsa-miR-8077, hsa-miR-6808-3p, hsa-miR-185-3p, hsa-miR-562, hsa-miR-4689, hsa-miR-188-5p, hsa-miR-5590-5p, hsa-miR-6774-5p, hsa-miR-633, hsa-miR-4643,
hsa-miR-3612, hsa-miR-548as-5p, hsa-miR-3619-5p, hsa-miR-765, hsa-miR-2116-5p, hsa-miR-6874-5p, hsa-miR-6787-5p, hsa-miR-100-3p, hsa-miR-6744-5p, hsa-miR-3157-5p, hsa-miR-192-5p, hsa-miR-30e-5p, hsa-miR-4727-3p, hsa-miR-1825, hsa-miR-548o-3p, hsa-miR-4451, hsa-miR-4422, hsa-miR-6866-3p, hsa-miR-17-3p, hsa-miR-4474-5p, hsa-miR-670-5p, hsa-miR-520g-3p, hsa-miR-374b-5p, hsa-miR-670-3p, hsa-miR-4447,
hsa-miR-5091, hsa-miR-4793-5p, hsa-miR-4713-3p, hsa-miR-6845-5p, hsa-miR-215-3p, hsa-miR-6729-5p, hsa-miR-764, hsa-miR-29a-5p, hsa-miR-4775, hsa-miR-6857-5p, hsa-miR-30a-3p, hsa-miR-151b, hsa-miR-3936, hsa-miR-4271, hsa-miR-525-5p, hsa-miR-4421, hsa-miR-1290, hsa-miR-7161-5p, hsa-miR-3121-3p, hsa-miR-4528, hsa-miR-486-3p, hsa-miR-4793-3p, hsa-miR-4755-5p, hsa-miR-200c-3p, hsa-miR-9-5p,
hsa-miR-658, hsa-miR-6743-5p, hsa-miR-520f-5p, hsa-miR-6796-5p, hsa-miR-6742-3p, hsa-miR-6832-3p, hsa-miR-548ap-3p, hsa-miR-500b-3p, hsa-miR-877-3p, hsa-miR-107, hsa-miR-4645-3p, hsa-miR-34a-5p, hsa-miR-1231, hsa-miR-548ah-3p, hsa-miR-1273h-3p, hsa-miR-193a-3p, hsa-miR-365a-5p, hsa-miR-3187-3p, hsa-miR-603, hsa-miR-4291, hsa-miR-5590-3p, hsa-miR-4536-5p, hsa-miR-5692a, hsa-miR-6833-3p, hsa-miR-363-5p,
hsa-miR-3153, hsa-miR-582-3p, hsa-miR-4768-5p, hsa-miR-4666b, hsa-miR-4757-5p, hsa-miR-29b-1-5p, hsa-miR-4637, hsa-miR-374a-5p, hsa-miR-938, hsa-miR-6090, hsa-miR-4437, hsa-miR-30c-1-3p, hsa-miR-4706, hsa-miR-3928-3p, hsa-miR-4713-5p, hsa-miR-1182, hsa-miR-3118, hsa-miR-548ac, hsa-miR-4302, hsa-miR-216a-3p, hsa-miR-3620-5p, hsa-miR-5698, hsa-miR-518c-5p, hsa-miR-300, hsa-miR-3909,
hsa-miR-21-5p, hsa-miR-4312, hsa-miR-520c-3p, hsa-miR-27b-5p, hsa-miR-6733-3p, hsa-miR-6795-3p, hsa-miR-4436b-3p, hsa-miR-4714-3p, hsa-miR-4454, hsa-miR-4742-5p, hsa-miR-223-5p, hsa-miR-548as-3p, hsa-miR-4489, hsa-miR-2861, hsa-miR-219a-1-3p, hsa-miR-4780, hsa-miR-655-5p, hsa-miR-6880-5p, hsa-miR-548an, hsa-miR-1255a, hsa-miR-33a-5p, hsa-miR-4255, hsa-miR-508-3p, hsa-miR-616-3p, hsa-miR-6511a-5p,
hsa-miR-6876-5p, hsa-miR-4441, hsa-miR-1238-5p, hsa-miR-206, hsa-miR-148b-5p, hsa-miR-361-3p, hsa-miR-3714, hsa-miR-4723-3p, hsa-miR-3166, hsa-miR-3912-3p, hsa-miR-628-5p, hsa-miR-6842-3p, hsa-miR-3911, hsa-miR-3120-5p, hsa-miR-664b-3p, hsa-miR-6782-5p, hsa-miR-4498, hsa-miR-608, hsa-miR-6801-5p, hsa-miR-4257, hsa-miR-4299, hsa-miR-3907, hsa-miR-8058, hsa-miR-3189-5p, hsa-miR-548c-3p,
hsa-miR-6764-3p, hsa-miR-671-3p, hsa-miR-4525, hsa-miR-769-3p, hsa-miR-7152-5p, hsa-miR-5001-3p, hsa-miR-499b-5p, hsa-miR-5189-5p, hsa-miR-671-5p, hsa-miR-4474-3p, hsa-miR-6855-5p, hsa-miR-342-3p, hsa-miR-4726-5p, hsa-miR-3622a-5p, hsa-miR-4320, hsa-miR-4326, hsa-miR-532-3p, hsa-miR-539-5p, hsa-miR-1267, hsa-miR-5695, hsa-miR-4763-3p, hsa-miR-2355-5p, hsa-let-7c-5p, hsa-miR-20b-3p, hsa-miR-1912-3p,
hsa-miR-4259, hsa-miR-596, hsa-miR-646, hsa-miR-548o-5p, hsa-miR-5787, hsa-miR-580-3p, hsa-miR-6889-5p, hsa-miR-6758-5p, hsa-miR-6513-5p, hsa-miR-376a-5p, hsa-miR-4297, hsa-miR-1295a, hsa-miR-6720-5p, hsa-miR-935, hsa-miR-613, hsa-miR-7157-5p, hsa-miR-4280, hsa-miR-5739, hsa-miR-4254, hsa-miR-4657, hsa-miR-939-5p, hsa-miR-6775-5p, hsa-miR-1322, hsa-miR-92a-3p, hsa-miR-6825-5p,
hsa-miR-3529-3p, hsa-miR-6801-3p, hsa-miR-548ap-5p, hsa-miR-5585-5p, hsa-miR-2355-3p, hsa-miR-148b-3p, hsa-miR-3170, hsa-miR-6742-5p, hsa-miR-564, hsa-miR-1204, hsa-miR-6806-5p, hsa-miR-1228-3p, hsa-miR-378f, hsa-miR-320e, hsa-miR-147a, hsa-miR-6791-3p, hsa-miR-1295b-3p, hsa-miR-5694, hsa-miR-802, hsa-miR-4743-3p, hsa-miR-6861-5p, hsa-miR-6745, hsa-miR-203a-5p, hsa-miR-1297, hsa-miR-3667-3p,
hsa-miR-3688-3p, hsa-miR-587, hsa-miR-4668-5p, hsa-miR-146b-3p, hsa-miR-875-5p, hsa-miR-4691-5p, hsa-miR-30c-2-3p, hsa-let-7e-5p, hsa-miR-769-5p, hsa-miR-490-3p, hsa-miR-135a-3p, hsa-miR-329-3p, hsa-miR-6829-5p, hsa-miR-4786-5p, hsa-miR-4285, hsa-miR-6812-5p, hsa-miR-6769b-5p, hsa-miR-4512, hsa-miR-4769-3p, hsa-miR-216b-5p, hsa-miR-6836-3p, hsa-miR-4328, hsa-miR-503-5p, hsa-miR-4745-5p, hsa-miR-30b-3p,
hsa-miR-6891-3p, hsa-miR-197-3p, hsa-miR-137-3p, hsa-miR-2467-5p, hsa-miR-493-5p, hsa-miR-4300, hsa-miR-589-3p, hsa-miR-2278, hsa-miR-548av-5p, hsa-miR-5000-5p, hsa-miR-7156-3p, hsa-miR-1292-3p, hsa-miR-378i, hsa-miR-3120-3p, hsa-miR-1237-5p, hsa-miR-3178, hsa-miR-6753-5p, hsa-miR-3192-3p, hsa-miR-4699-3p, hsa-miR-6125, hsa-miR-4758-5p, hsa-miR-6839-3p, hsa-miR-1321, hsa-miR-221-5p, hsa-miR-548j-5p,
hsa-miR-650, hsa-miR-4679, hsa-miR-6734-3p, hsa-miR-4264, hsa-miR-3689d, hsa-miR-18b-5p, hsa-miR-1252-5p, hsa-miR-4727-5p, hsa-miR-934, hsa-miR-219b-5p, hsa-miR-4709-5p, hsa-miR-5004-5p, hsa-miR-5010-3p, hsa-miR-4477a, hsa-miR-4735-3p, hsa-miR-145-5p, hsa-miR-497-5p, hsa-miR-6767-5p, hsa-miR-7705, hsa-miR-4446-3p, hsa-miR-7704, hsa-miR-27b-3p, hsa-miR-6839-5p, hsa-miR-3163, hsa-miR-92b-5p,
hsa-miR-542-3p, hsa-miR-3191-5p, hsa-miR-15b-5p, hsa-miR-92a-2-5p, hsa-miR-1184, hsa-miR-5588-3p, hsa-miR-4735-5p, hsa-miR-129-1-3p, hsa-miR-4802-3p, hsa-miR-1275, hsa-miR-155-5p, hsa-miR-3975, hsa-miR-623, hsa-miR-4707-3p, hsa-miR-431-5p, hsa-miR-29a-3p, hsa-miR-130b-3p, hsa-miR-4268, hsa-miR-4779, hsa-miR-4446-5p, hsa-miR-548f-3p, hsa-miR-320a-3p, hsa-miR-4766-5p, hsa-miR-500a-3p, hsa-miR-7162-3p,
hsa-miR-759, hsa-miR-126-3p, hsa-miR-3140-3p, hsa-miR-665, hsa-miR-7106-5p, hsa-miR-892a, hsa-miR-5682, hsa-miR-6086, hsa-miR-338-3p, hsa-miR-412-3p, hsa-miR-6732-5p, hsa-miR-4701-5p, hsa-miR-873-3p, hsa-miR-4789-5p, hsa-miR-892b, hsa-miR-23b-5p, hsa-miR-378a-5p, hsa-miR-26a-2-3p, hsa-miR-7111-5p, hsa-miR-5582-5p, hsa-let-7a-2-3p, hsa-miR-6846-3p, hsa-miR-519e-5p, hsa-miR-6862-5p, hsa-miR-504-5p,
hsa-miR-8080, hsa-miR-3664-3p, hsa-miR-7854-3p, hsa-miR-4272, hsa-miR-761, hsa-miR-8054, hsa-miR-146a-5p, hsa-miR-15a-3p, hsa-miR-4262, hsa-miR-549a-3p, hsa-miR-369-3p, hsa-miR-4652-3p, hsa-miR-664a-5p, hsa-miR-4696, hsa-miR-521, hsa-miR-32-3p, hsa-miR-371b-5p, hsa-miR-5047, hsa-miR-4486, hsa-let-7a-3p, hsa-miR-3658, hsa-miR-2467-3p, hsa-miR-135a-5p, hsa-miR-3690, hsa-miR-3154,
hsa-miR-6760-5p, hsa-miR-520e-3p, hsa-miR-3691-5p, hsa-miR-661, hsa-miR-4749-5p, hsa-miR-208b-5p, hsa-miR-134-5p, hsa-miR-3915, hsa-miR-6751-5p, hsa-miR-7853-5p, hsa-miR-659-3p, hsa-miR-6132, hsa-miR-6875-3p, hsa-miR-8060, hsa-miR-4659a-3p, hsa-miR-4756-3p, hsa-miR-202-3p, hsa-miR-6739-5p, hsa-miR-6762-3p, hsa-miR-186-3p, hsa-miR-5591-5p, hsa-miR-454-3p, hsa-miR-6752-5p, hsa-miR-1299, hsa-miR-3180-3p,
hsa-miR-3940-5p, hsa-miR-25-3p, hsa-miR-142-3p, hsa-miR-3692-3p, hsa-miR-767-5p, hsa-miR-6783-3p, hsa-miR-507, hsa-let-7d-5p, hsa-miR-6831-5p, hsa-miR-6737-5p, hsa-miR-6895-3p, hsa-miR-619-3p, hsa-miR-4716-5p, hsa-miR-2681-5p, hsa-miR-501-5p, hsa-miR-6810-3p, hsa-miR-762, hsa-miR-432-5p, hsa-miR-4670-3p, hsa-miR-6810-5p, hsa-miR-548x-5p, hsa-miR-22-3p, hsa-miR-512-5p, hsa-miR-15b-3p, hsa-miR-4768-3p,
hsa-miR-6849-3p, hsa-miR-4753-5p, hsa-miR-491-3p, hsa-miR-5195-3p, hsa-miR-548h-3p, hsa-miR-6515-5p, hsa-miR-6771-5p, hsa-miR-10a-5p, hsa-miR-190a-3p, hsa-miR-154-5p, hsa-miR-6741-5p, hsa-miR-92b-3p, hsa-miR-4786-3p, hsa-miR-3150a-3p, hsa-miR-6811-5p, hsa-miR-5093, hsa-miR-1288-3p, hsa-miR-548k, hsa-miR-6813-5p, hsa-miR-548v, hsa-miR-27a-3p, hsa-miR-3140-5p, hsa-miR-626, hsa-miR-4443, hsa-miR-1262,
hsa-miR-3689c, hsa-miR-4794, hsa-miR-4640-5p, hsa-miR-200a-3p, hsa-miR-3129-5p, hsa-miR-8069, hsa-miR-1-3p, hsa-miR-6777-3p, hsa-miR-1272, hsa-miR-548f-5p, hsa-miR-3145-5p, hsa-miR-212-5p, hsa-miR-604, hsa-miR-1-5p, hsa-miR-526b-3p, hsa-miR-498-5p, hsa-miR-4747-5p, hsa-miR-5699-5p, hsa-miR-7156-5p, hsa-miR-616-5p, hsa-miR-6837-5p, hsa-miR-5589-5p, hsa-miR-548ar-5p, hsa-miR-1227-3p, hsa-miR-6797-5p,
hsa-miR-548j-3p, hsa-miR-100-5p, hsa-miR-548bb-3p, hsa-miR-495-3p, hsa-miR-4722-5p, hsa-miR-3939, hsa-miR-485-5p, hsa-miR-6826-5p, hsa-miR-4453, hsa-miR-4481, hsa-miR-6134, hsa-miR-381-3p, hsa-miR-4797-5p, hsa-miR-450a-1-3p, hsa-miR-3910, hsa-miR-4772-3p, hsa-miR-4677-5p, hsa-miR-376b-5p, hsa-miR-624-3p, hsa-miR-4746-3p, hsa-miR-6882-5p, hsa-miR-5690, hsa-miR-654-5p, hsa-miR-4279, hsa-miR-210-3p,
hsa-miR-3674, hsa-miR-5011-5p, hsa-miR-3973, hsa-miR-4698, hsa-miR-133a-3p, hsa-miR-6884-3p, hsa-miR-218-5p, hsa-miR-15a-5p, hsa-miR-5699-3p, hsa-miR-34a-3p, hsa-miR-5002-5p, hsa-miR-187-3p, hsa-miR-5580-3p, hsa-miR-6749-3p, hsa-miR-3199, hsa-miR-523-3p, hsa-miR-6864-3p, hsa-miR-4648, hsa-miR-4463, hsa-miR-5706, hsa-miR-6785-5p, hsa-miR-6165, hsa-miR-505-3p, hsa-miR-23a-3p, hsa-miR-548b-5p,
hsa-miR-1279, hsa-miR-148a-3p, hsa-miR-3605-5p, hsa-miR-6864-5p, hsa-miR-675-3p, hsa-miR-3619-3p, hsa-miR-548aq-5p, hsa-miR-3117-5p, hsa-miR-4717-5p, hsa-miR-194-3p, hsa-miR-4316, hsa-miR-4281, hsa-miR-6882-3p, hsa-miR-376a-3p, hsa-miR-4430, hsa-miR-7113-3p, hsa-miR-3685, hsa-miR-3180-5p, hsa-miR-139-3p, hsa-miR-4270, hsa-miR-198, hsa-miR-4776-5p, hsa-miR-630, hsa-miR-3646, hsa-miR-3138,
hsa-miR-378h, hsa-miR-6829-3p, hsa-miR-4310, hsa-miR-378b, hsa-miR-3184-3p, hsa-miR-4434, hsa-miR-4791, hsa-miR-4710, hsa-miR-5680, hsa-miR-3614-3p, hsa-miR-6736-5p, hsa-miR-6765-5p, hsa-miR-4645-5p, hsa-miR-676-5p, hsa-miR-4323, hsa-miR-1229-3p, hsa-miR-21-3p, hsa-miR-9-3p, hsa-miR-105-5p, hsa-miR-509-5p, hsa-miR-7851-3p, hsa-let-7g-3p, hsa-miR-1910-3p, hsa-miR-4510, hsa-miR-1249-3p,
hsa-miR-574-5p, hsa-miR-548bb-5p, hsa-miR-4719, hsa-miR-567, hsa-miR-346, hsa-miR-411-3p, hsa-miR-29b-3p, hsa-miR-1909-3p, hsa-miR-4324, hsa-miR-103a-3p, hsa-miR-6860, hsa-miR-4284, hsa-miR-488-3p, hsa-miR-6854-3p, hsa-miR-2392, hsa-miR-4538, hsa-miR-3201, hsa-miR-548aj-3p, hsa-miR-138-2-3p, hsa-miR-6890-3p, hsa-miR-425-5p, hsa-miR-4773, hsa-miR-211-5p, hsa-miR-6814-5p, hsa-miR-6816-5p,
hsa-miR-2277-3p, hsa-miR-3655, hsa-miR-5579-3p, hsa-miR-5704, hsa-miR-519b-3p, hsa-miR-629-3p, hsa-miR-4649-5p, hsa-miR-1292-5p, hsa-miR-3190-5p, hsa-miR-3974, hsa-miR-4260, hsa-miR-26a-1-3p, hsa-miR-8056, hsa-miR-132-5p, hsa-miR-508-5p, hsa-miR-552-5p, hsa-miR-3670, hsa-miR-6853-5p, hsa-miR-1343-5p, hsa-miR-657, hsa-miR-548ax, hsa-miR-5572, hsa-miR-1253, hsa-miR-4728-5p, hsa-miR-6881-3p,
hsa-miR-592, hsa-miR-6812-3p, hsa-miR-6764-5p, hsa-miR-4487, hsa-miR-4253, hsa-miR-4638-5p, hsa-miR-516b-5p, hsa-miR-3926, hsa-miR-421, hsa-miR-433-5p, hsa-miR-30a-5p, hsa-miR-548ae-5p, hsa-miR-133b, hsa-miR-106a-3p, hsa-miR-6126, hsa-miR-4428, hsa-miR-181c-3p, hsa-miR-503-3p, hsa-miR-6840-3p, hsa-miR-4477b, hsa-miR-6808-5p, hsa-miR-4661-3p, hsa-miR-1252-3p, hsa-miR-644a, hsa-miR-26b-3p,
hsa-miR-4711-3p, hsa-miR-3151-5p, hsa-miR-4740-3p, hsa-miR-6510-5p, hsa-miR-4758-3p, hsa-miR-1265, hsa-miR-181d-5p, hsa-miR-7-5p, hsa-miR-130b-5p, hsa-miR-1343-3p, hsa-miR-1304-5p, hsa-miR-1200, hsa-miR-4697-5p, hsa-miR-4789-3p, hsa-miR-3616-3p, hsa-miR-1277-5p, hsa-miR-548ak, hsa-miR-196a-5p, hsa-miR-7109-5p, hsa-miR-3621, hsa-miR-145-3p, hsa-miR-8485, hsa-miR-8086, hsa-miR-7843-3p, hsa-miR-3923,
hsa-miR-4709-3p, hsa-miR-5008-5p, hsa-miR-4743-5p, hsa-miR-185-5p, hsa-miR-889-3p, hsa-miR-6842-5p, hsa-miR-183-5p, hsa-miR-4717-3p, hsa-miR-936, hsa-miR-744-5p, hsa-miR-6733-5p, hsa-miR-1255b-2-3p, hsa-miR-4267, hsa-miR-548t-3p, hsa-miR-376c-5p, hsa-miR-4646-5p, hsa-miR-6874-3p, hsa-miR-378e, hsa-miR-1224-5p, hsa-miR-181d-3p, hsa-miR-491-5p, hsa-miR-20a-5p, hsa-miR-6793-5p, hsa-miR-4655-5p, hsa-miR-4495,
hsa-miR-6870-5p, hsa-miR-6793-3p, hsa-miR-204-5p, hsa-miR-3672, hsa-miR-5581-5p, hsa-miR-6895-5p, hsa-miR-892c-5p, hsa-miR-6878-3p, hsa-let-7f-1-3p, hsa-miR-6894-5p, hsa-miR-4733-3p, hsa-miR-4433b-3p, hsa-miR-19b-1-5p, hsa-miR-1246, hsa-miR-6778-3p, hsa-miR-4287, hsa-miR-544b, hsa-miR-216b-3p, hsa-miR-642a-5p, hsa-miR-125b-5p, hsa-miR-6817-3p, hsa-miR-6766-5p
